Organism: Rattus norvegicus
Source: Gene Ontology annotations
Aspect: molecular function
Evidence codes: IBA biological aspect of ancestor; IDA direct assay; IEA electronic annotation; ISO sequence orthology; ISS sequence or structural similarity

Genes annotated directly (4):
- Gba2: enables, IEA; ISS; ISO
- Gba3: enables, IEA; ISO
- Lct (lactase): enables, IDA (has input beta-D-glucosyl-N-hexadecanoylsphingosine) PMID:4752949; IDA (has input beta-D-glucosyl-(1<->1')-N-hexadecanoylsphinganine) PMID:4752949
- Gba1: enables, IDA PMID:6426948; IEA; IBA; ISO

GO term: glucosylceramidase activity
Catalysis of the reaction: D-glucosyl-N-acylsphingosine + H2O = D-glucose + N-acylsphingosine.
Identifier: GO:0004348
Parent terms: is a glycosylceramidase activity
